# indioside D

Organism: Homo sapiens
Source: Harmonizome dataset CTD Gene-Chemical Interactions
Set type: chemical
Association: gene-chemical associations by manual literature curation
Measurement: association by literature curation

Genes (22):
- VIM (vimentin)
- BCL2 (BCL2 apoptosis regulator)
- PKM (pyruvate kinase M1/2)
- HNRNPL (heterogeneous nuclear ribonucleoprotein L)
- CASP3 (caspase 3)
- FAS (Fas cell surface death receptor)
- ENO1 (enolase 1)
- TOMM40 (translocase of outer mitochondrial membrane 40)
- ATP5F1A (ATP synthase F1 subunit alpha)
- GAPDH (glyceraldehyde-3-phosphate dehydrogenase)
- CALR (calreticulin)
- BID (BH3 interacting domain death agonist)
- PARP1 (poly(ADP-ribose) polymerase 1)
- FASLG (Fas ligand)
- HSPD1 (heat shock protein family D (Hsp60) member 1)
- GSTP1 (glutathione S-transferase pi 1)
- PPIA (peptidylprolyl isomerase A)
- CASP8 (caspase 8)
- PARK7 (Parkinsonism associated deglycase)
- BAX (BCL2 associated X, apoptosis regulator)
- FADD (Fas associated via death domain)
- CASP9 (caspase 9)

Link: http://ctdbase.org/detail.go?type=chem&acc=C428264
